Organism: Candida tropicalis MYA-3404
Source: Gene Ontology annotations
Aspect: molecular function
Evidence codes: IEA electronic annotation

Genes annotated directly (1):
- CTRG_06121: enables, IEA

GO term: dephospho-CoA kinase activity
Catalysis of the reaction: 3'-dephospho-CoA + ATP = ADP + CoA + 2 H+.
Identifier: GO:0004140
Parent terms: is a kinase activity; is a phosphotransferase activity, alcohol group as acceptor
